Disease: ankyloblepharon-ectodermal defects-cleft lip/palate syndrome
Species: Homo sapiens
Database: GenCC gene-disease validity submissions
Identifier: MONDO:0007124

Genes (1):
- TP63 (tumor protein p63): definitive (autosomal dominant, G2P) PMID:3366140 PMID:9443880
